Organism: Mus musculus (genes given as human orthologs)
Source: Harmonizome dataset Allen Brain Atlas Adult Mouse Brain Tissue Gene Expression Profiles
Set type: tissue
Association: gene-tissue associations by differential expression of gene across tissues
Measurement: gene expression by in situ hybridization

High expression (1398):
TRAT1 RALB PRPF3 VSIG4 NUFIP2 KTI12 MAJIN BEGAIN ZNF688 ANKRD34A VPS37C CYP24A1 HSD3B1 DDO CST5 PCDHA2 MAP3K11 FERMT1 PLA2G4B LCN2 ACOT8 PLIN5 OR6S1 RCN3 SDF4
TCF21 HOXA7 NFKBID TTLL4 CIRBP TMCC3 ODF2L MMP12 SPINK1 CAV3 KLF4 PRKX LDB2 CTSK SHROOM1 PGC ZNF436 POLD1 POLQ PPP1R26 DCTD MTMR9 RNF213 CEBPE MIS12
RTL3 MPLKIP UBA1 SLC6A18 TERF1 TNFAIP2 CTNS ARRDC2 RIPK3 CSPG5 RLBP1 JMJD8 CUL4A LPO RPP40 UBXN2A NIPAL4 ACTRT2 CYB561D1 DERL3 APBA3 ANKRD11 DAAM1 SYNGR2 ERRFI1
RIN3 IL27RA LENEP F10 CCDC18 GRXCR2 RNF183 TMEM209 CPSF4L CD53 CALHM5 EVL IZUMO1R AQP3 MOB3B TPCN2 VCPKMT SLC27A5 TPO DHFR SLC15A3 GARNL3 CD79A GC C1QTNF6
SZRD1 SEMA3C ECT2 CD300LD SHARPIN HAO2 COQ10B IL17B ZPBP GLMP F9 ANAPC5 CHD1L TEDC1 VWA5A EIF6 YIPF7 BAG4 MTTP CYB561D2 HP1BP3 ZNF267 NSUN2 FGF17 TMEM121
ANKRD2 IGF2BP1 DNMT3B SPAM1 EPYC BACH2 TMEM190 KCNE4 NTRK1 GNPDA2 IDH1 SCARA5 ABCB7 ZNF334 NHEJ1 TBCB HSD3B7 FGF23 VAV1 CPXM1 C1orf35 IGBP1 CASTOR1 NXF1 IL31RA
PNKP CELSR3 CPSF2 RTN4IP1 PIR CYYR1 LRRC40 COL4A3 SLC25A34 SCAMP4 SLC6A16 SPMAP2 CPA1 REG3G MAPKAPK5 TEX44 PODXL2 POLR3C FAM174C DRAM1 WNT8A FAM50A MYPN ING5 ORMDL3
HESX1 PBX1 SVBP ACER3 CABYR SDK1 PCDHGA6 ARL6 CHTF18 CFB EID2B DCT ALKBH8 DCAF12L2 PI4K2B FREM2 PAK1IP1 SDC4 MXD3 NUF2 DYNC2LI1 MZT1 SIL1 FBLIM1 CYP1A1
TCERG1L FMNL3 METTL1 CCDC90B ADHFE1 KLRB1 PHTF2 IFIT1B CNOT6L SH3KBP1 ART1 CTDSP1 MAGT1 FCRLA MEST LIPH PRPSAP1 LAT2 NIBAN1 PLA2G3 PRPS1L1 MINAR2 PACRGL APLF MUC13
TYW3 KLHL10 BCS1L POLR2D TOM1 CPLANE1 ADAMTS18 ADAM30 AGPAT1 COL23A1 KPRP BMF CDC25A CCDC15 ADAM29 NOS3 INSL5 HYAL4 ITPRID1 MED10 SIGIRR PSMD14 FBXO4 RABIF RBP3
ANKRD61 TEAD4 IRF2 MDFI RAB27B MKNK1 TBC1D10C SLC22A12 APPBP2 TCIRG1 PRG3 TAAR6 GJA5 IL33R ZBTB12 PSMG3 ISYNA1 PTRH2 AKR1D1 NTN4 HMGB4 MED7 ACVRL1 NOL4L CTSE
PSD SLC38A10 CYBB ANKS4B SHANK2 MARVELD1 UQCRC1 CST7 STPG4 VRK2 NRG4 PLSCR4 MFAP2 NOP9 E2F1 LHX6 FCER1G KRT24 ITGA2B DPEP3 SFPQ PLEKHF2 METTL2A KLHL21 NR2F2
DCP1B MRGPRE CDK5RAP3 STRIP1 PEG10 ARMCX3 ORC5 SASS6 TRARG1 CISD2 KRCC1 EBP OSGIN1 MAIP1 CERT1 ARID3A ANGEL2 MTARC1 GNB3 MPO CYP26A1 PPP4C MYCBP MRM2 GNAT2
ELL3 FLNA SYCN NDFIP1 C17orf58 NUP58 BLCAP MEP1A CDK5R2 ANAPC4 FERMT2 PNOC BLTP2 EBI3 ADAM28 BLK TOR4A EHMT1 HEATR6 SLC22A6 SLC25A24 FABP12 PHF5A ATF4 VPS11
HTATIP2 GPC3 DNTT TRIM21 RAI14 PLCB3 G6PC1 ALX3 HES1 SLC3A1 RESP18 LECT2 RHBDD2 ALKBH3 PDE6C TBX2 VMA22 FCGR2A EXOSC7 TDRD6 ZNF383 RARRES2 STXBP1 PRKD3 GBP2
EGFL7 C20orf141 GNAI3 OR1Q1 WIPF1 P2RX3 TMEM168 RPL3L GAL FASTKD5 FIBP HEATR1 GPBP1L1 PCED1B AMDHD2 H2BC10 PLSCR1 EEIG1 SYNGR3 PFDN4 AQP7 TAF6 KIN TWSG1 CDK5RAP1
TRABD SULT1B1 ARHGEF15 CCDC83 CNN1 TGM6 PSAPL1 RGL2 LPAR3 SLC25A14 BYSL PDXK UGT2B17 PWP1 MROH9 NIPSNAP3A SLC23A2 NHLRC2 XXYLT1 LMAN1L RSPO1 CATSPERB HYAL1 GTSF1L BORCS7
SELL PRPF6 RNASE1 TMPRSS11D SAMHD1 S100A4 BUB1 HOXA10 RPS25 P3H4 PPP2R5D ARL8A PLEK CSTF2 FXYD4 TMEM266 RNF139 SSH3 NOS2 CCNJ SMIM14 UQCRC2 AAAS BSPRY CD4
ITGAM SLC6A6 JUND OR4M1 UBE2O TMEM144 FAM221A DNAJB4 MANSC1 C11orf65 POLR1G LAP3 RAD54L MESP1 ACER1 VSIG2 CPT1B RANGAP1 FHAD1 B3GALNT1 GALNT1 TASP1 DYRK1B MESD BEST1
MAP4K4 MRPS23 UBE4A SH3YL1 C14orf180 KDM4D CCL1 SLC14A2 TMEM140 GZMH KLHL36 LTC4S METTL18 HDGFL2 SLC4A1 KLHL28 PDIA5 OR13D1 CDK2AP2 KAT2A DCK USP21 RNF25 ALPK3 TJP3
PELI1 GYS1 CHRNB1 PRKRIP1 DCSTAMP ATAT1 CORO1C TTC24 KMO SGCD CLPTM1 PRMT2 FAM110A DUSP26 TSPAN7 ZNF483 TBC1D16 LYRM9 N4BP2L1 USE1 SERPINA1 COL22A1 RPS21 IP6K2 SNRPA1
GDPD4 DSG3 EFHD1 CAMKMT PLA2R1 RMC1 VAX1 DMBT1 GNB2 RPS19 SFSWAP FAM219B SLC35D4 SLC6A13 RNPS1 DND1 SPZ1 FAM234B NUDT16 NLRX1 CHST7 HCK SNIP1 LIG1 GNL3L
THAP2 FBXO32 ISG20L2 PRDX6 GBX1 RPL11 HSPA4L PDE6D USP1 FAM53A FAIM2 USB1 TMEM161B CLOCK SLC51B ERG GFRA3 DPAGT1 GPT MCOLN3 PPWD1 PIK3R4 PRRC2B C1orf54 STAT5B
INHBE BEX3 AIF1 PRELID1 TEX22 TEX12 N4BP3 SLTM ZDHHC4 VPREB3 PKIG AMHR2 CXCL13 SOCS3 LMAN2L RAD9A FZD2 TMEM176A ADAP2 OGFOD3 ZBTB5 SPATA21 VPS53 C1orf53 STOX1
ARMC10 TRAFD1 SLCO1A2 OXA1L KIF12 GOLPH3L HAP1 CLDN8 GCLC AIRE TMEM108 UGT1A1 CXCR2 NLE1 TAB1 HOXB6 BMP2K SPDEF PLA2G12A PRND ATP6V0A2 TUB ZNF43 RD3 HORMAD2
IRF7 BCR EPHX3 WDR44 RPL17 CIAO3 EIF3I SYNJ2BP ICAM1 HSD17B10 MNT CSF2RA DNASE2 C11orf86 TRMT6 CDHR5 KIAA0319 PPCDC PLAC1 SCN7A LSM1 DBX2 MAGEE2 S100PBP LOX
SOX13 CFAP68 ADCYAP1R1 MMACHC ASIC3 CSTPP1 F2 MLC1 ALDH18A1 BMPR1B PRPF19 BCORL1 TCTA SOD3 OR11H6 ETFDH SSPOP KRT17 ARHGDIA CENPM ASB15 EPM2AIP1 NEK8 CRYZ RPS15
LRIT1 C1S MRPS5 GNPAT ZNF182 MCM4 LOC100506944 DDHD1 MMP15 LRRC10 ARR3 CCDC122 MOK ST6GALNAC1 CAMP HK2 BUB3 SLAMF7 CELA1 P2RY6 BSG GTF2H2 CALHM2 ATP7B EMP3
MCPH1 CCL19 RPL8 KRT14 ZNF598 KIF18A ITGB7 LTF TES SPHK2 RPS7 PRAP1 NUP43 AQP8 CNN2 UBASH3A SMARCA4 PROM2 RBM18 SARNP DTX1 HTR3B SIX3 UBE2Q2 TARS2
FANCC PROKR2 CHGA BPIFA1 SACK1A RUBCNL MKRN2OS SMAP2 HAPLN1 ADAMTSL4 MPP4 AGXT MATN1 GPX8 UFSP1 ANKLE1 BCL2L10 KRT15 TOP3B NKG7 RPL23 STEAP3 NTS LIF LRPAP1
ESRP1 PCDH8 KANSL1 PEX3 ABCB10 TAS2R1 DNMBP VTI1B HNRNPD LZTFL1 AFP RBL1 NPEPPS WWOX PDIK1L CHD4 DERL2 HORMAD1 TOMM6 C1orf210 PFKL GRTP1 SLC67A1 MACROH2A1 LLGL2
FBXO8 SECTM1 SV2A BBOX1 SEC14L3 PEAR1 E2F3 SLC17A2 IZUMO3 RFC1 CHFR CLCC1 PRG2 SCNN1G TRIM31 SEC16A STX11 MTNAP1 TUBG2 EZH1 PXK YBX2 ERAP1 PSMD3 LRRC69
CMPK1 SPACA7 ITM2A TGFB1I1 ARL2BP SSC5D MTIF2 OR6B1 ART4 ERLIN1 NFE2 XCR1 INMT BICC1 CCDC28B DRC3 NTRK2 GFI1 NUDT1 MACIR PISD CLCA1 PRCC FLII ONECUT1
GREB1 CMC2 RNF180 RGR CCDC178 CIMIP6 MS4A7 TFPI MED31 STX17 PPRC1 CHORDC1 AP4M1 DPH6 MCMDC2 ATP1A2 P3H3 CUL1 CNGA1 SLC5A2 FOXD4 UNK ENOX1 PGR MFAP5
NCSTN RAD54B LAMB2 STMN4 TSLIG2 PANX3 MELTF BSX SPEN SHMT1 RP1L1 CHAC2 ANO2 SLC7A6OS NYNRIN SLC25A31 CHRNA9 SGO2 ACCS CDC20 MARVELD3 THAP1 HHIPL1 PAWR FAM20A
TMEM208 TXNDC11 CYP4A22 TMEM132D STIL ITIH2 DOK1 IL18R1 HSCB VPS28 TMEM89 ANKRD65 OR52L1 NAGK PLEKHA8 MOV10 ARID5A RPS11 CNOT9 LAYN LY75 MAPK3 STOM ZNG1A FBXO2
SLC35C1 CRYBG2 SPAG7 WDR43 C12orf60 BCAT2 AVP USP27X PLPP2 TROAP CHCHD3 PPT1 RIOK1 AMIGO2 METTL5 ZNF786 ARL10 CBR1 HOXA3 LARS2 PPP1R14C EIF2B4 TYMS RFXANK CD3G
GDF15 ENTR1 COL9A2 MED29 SSH1 SLURP1 MRPS15 TXNRD2 RNF135 BRD3 MTIF3 PFDN2 BRWD3 OR51D1 STYXL1 KCNIP1 MARCKSL1 ANGPTL7 FOXL1 HEY1 SPARC SELENOV ST7 CDH26 PTGR1
CYP1B1 MAP3K8 SLC16A14 ZBP1 RALGPS2 DHRS13 LYRM2 ENTPD8 ASB10 TMIE IL17RD TMCO4 CENPQ CMTM8 FAM32A UCP2 KDF1 LYZL6 OR9A2 CEP250 KRT84 CYC1 GSTP1 CDYL2 LOC101929327
VCAM1 COMMD3-BMI1 TLR2 FSHB OMG GPR146 SAXO5 VPS50 WDR20 IKZF1 SLC41A3 SPATS2 NGB SPEF1 QPCT SLC5A11 COG2 NONO ENKD1 SRBD1 CD180 FAM178B ZFP42 AADAC DLGAP5
LEFTY1 FAM193A EIF3C CDK15 WBP1 SERP1 CTSW TRUB2 DOP1A RHBDF1 TMEM185B ZG16 CCDC28A AMACR UBTD1 SF3A1 ERMAP CREB3L3 ADAT1 GML EXOC3L4 DEGS2 KANK4 METAP1D RPS12
DPF1 PPM1G TMEM247 DNMT1 IRAK1 MASP2 NUPR1 NDN TOR1B INO80C ZNF91 MEOX2 LRRC45 INTS14 SLC46A3 CCDC182 AGER UCP1 OBP2B MYCBP2 AKAP7 IL20RB TXN2 PM20D1 FAM180A
CCR4 HAUS4 TOP3A SFT2D2 NUDCD2 COXFA4L3 NGFR ISX F3 LIN7C MKLN1 BSND STAMBPL1 ZNF518B STMND1 TUBD1 SENP2 VKORC1 THSD7B BORCS5 SLC28A2 MBOAT1 ACTL9 PPP6R3 S100A5
LIN54 VAT1L SPEM2 UPP2 CSDE1 ANPEP CD300LG TMEM65 PRPSAP2 IL17F B3GNT7 ITIH3 RFC4 RLIG1 TMEM248 AR VAT1 PROC AADAT ITGAL GDPGP1 MBD3L1 NNAT PICK1 PIGY
RNPC3 CFP LYPLAL1 PRMT7 SCN3A MYL9 GEMIN4 RNASEH2A HSF2 NTSR2 ENTPD2 RAB3GAP2 WDCP GFRA4 UMODL1 TP53RK RAD9B CYP51A1 ADPGK CGREF1 PHF21B CHAC1 FMO1 KIFC2 LEMD2
ATOH1 CTC1 ZBTB22 CDK2 SLC13A1 LIPI PPEF2 GATA4 ITGA10 HUS1 STARD7 TINAGL1 CD300LB FASTKD4 DPYSL2 MPG SARDH TM4SF4 ABL1 IGF2BP3 WDR38 MRPS12 ME2 LAD1 SLC35B2
GAREM1 GLG1 RCC1 PPA2 PLA2G2C OAF OR13A1 CCDC34 NPC1L1 CAPN9 RPS3 ZNF551 FADS1 PIGF CLEC1A NDUFV3 IYD TERB2 ZNF32 CACYBP CD248 STMN3 OTOL1 WDR27 ASB12
ZDHHC11 DPEP1 ZBTB21 SGCZ GASK1A YTHDC1 TRH PITPNM1 RCAN1 TP53BP1 PRSS42P STK40 ZFP30 BAZ1B NUAK1 SPN HTR4 GOLM2 MGME1 OR10Q1 SEZ6L RECQL5 HSD17B13 PRKAR1B LGALS12
EPO GLE1 EFCAB5 LRCOL1 TCEA3 SLC23A1 EXOC3L2 UHRF1 HAUS8 DAPL1 FGF3 CRIPTO RAMP2 ZNF296 RGSL1 DHX57 CDCP1 GDF9 ZNF426 CCDC138 MTMR6 PRRT4 ENTPD6 SLC25A10 DLG5
CRYBA2 UBL5 GPS1 KDM8 AEBP2 CYP39A1 LACTB2 IL4 SEC61G TMEM164 MPZL3 ASPHD2 TGFB2 ANG APBB1 HMG20B TSGA13 IFT70B FANCL TAS2R41 UGT3A1 GPX7 TM9SF1 TRIM28 SPMAP2L
TM9SF4 PPP1R10 OAS1 RSU1 THNSL2 PCYOX1 TOP1MT TRIM39 PLA1A ISLR SP6 GALNTL5 EEFSEC MPP7 TNIP3 FRG1 REG1A TRAM2 SET STYXL2 C2CD4A GALNT4 SLC35G2 CPSF7 ZDHHC20
DRC10 SSBP4 MARK4 EDARADD FKBP7 COL6A2 GTF2E2 PRDM11 XRCC2 FTCD MKI67 FANCE LRRC38 ZNF208 IFT172 TRIL RAB13 USP11 BMP15 SLC35F6 ARL9 CRTC3 MTCL3 PDX1 CUL7
CDK5 NSMCE1 ATP6V0A4 IQCF1 RIN2 MC4R DGCR2 USO1 C1orf74 SMC4 INHBC CLRN3 VGLL2 STXBP3 TSPO2 RSPH6A MEGF8 PSME2 NANS COL9A1 CCR2 TOMM20 SMO DENND10 HLA-DQA1
BROX PRPF38A RBM4B SHTN1 MYL12B SSR3 METTL21A HTR2A TIFAB HDGF ABRACL WDR12 KCNV2 ALOX12 PRR12 TNK1 IL4I1 PSMB8 SLC30A8 MALSU1 MRPS16 CACUL1 RBM47 ECEL1 TAS1R3
EMCN CDH3 EPPIN B4GALT3 UMPS RNF2 LRRC2 LCN10 DHCR7 HINFP TRPT1 CSTF2T ARFGAP2 MNS1 PDGFD MORN3 POU2AF1 ID4 PHF23 PES1 ACAD10 RCN2 TIMP1 WDR41 OR10P1
ARL14 RPS6KL1 FAM174A HDC FUBP3 ADGRD1 EHD2 PAFAH1B2 CAV1 IFIT1 BSCL2 MMP9 GET1 CCDC82 TMEM101 TMEM127 MPZL2 TSACC TMEM52B ACP2 BIRC5 ZSCAN20 APOC2

Low expression (225):
METAP1 POLE4 CNNM4 ARHGEF2 FERD3L USP25 ARL5A ZBTB39 ANKLE2 TEX30 MPC2 EMC7 SV2B KLHL40 MFAP3L DDHD2 CD164L2 PITRM1 LRRC47 PATJ PATL1 HMBOX1 CRTC1 MZB1 CELSR2
TTC19 PLEKHH2 OTUB2 ARHGEF37 PPFIBP2 PGK1 KRT77 PREB STBD1 NAT2 SYNDIG1 FAM107B TMEM263 TOGARAM1 CRAMP1 DCAF6 TIGAR UFD1 SPATA33 STRBP SHISA4 FZD7 GDPD5 FAT1 PGCKA1
VPS13A C2orf69 RENBP DIS3L AKT3 TIMM8A PDGFA CACNA1S KCNA6 POLR1B SPG11 CCDC66 FUBP1 PRR29 PRRT3 AGPS CDK16 LIG4 TFEC ATG3 ILRUN CYP4A11 IFNA4 KIF1C WWP1
ABCF2 NUAK2 DAB2 CWF19L2 RANBP3 SLC19A3 ARF3 PAN2 INTS2 PARG ABLIM1 TM9SF2 RASAL2 ZNF266 ZBTB44 RBM22 KCNQ2 NCK1 SYT12 HDAC9 TTLL7 DAPK3 AMER1 PTPN7 NUPR2
SNF8 AP1G2 INTS1 PTPRB EXTL1 RMND5A POLDIP2 NOM1 TBL1XR1 RNF126 NDUFAF7 CLTC SLC71A1 EML4 ATG9A DCP2 TRAK1 DTD2 KDM3B POLR3A MDH1B TMEM151A MMGT1 SHMT2 RAPGEF2
SLC75A1 TNFRSF19 RLF TKFC MRPL3 SUDS3 ZFTA GNA14 PTPN14 TRMT9B HEATR5A TMEM8B ACKR3 AOC2 BTBD1 TRAF3 AMZ1 EIF4B CADM3 NSRP1 HIGD1C LRRC61 SHPRH GPR12 ZDHHC24
KIFBP RBM41 CPEB3 TCF19 THEM4 RWDD1 GBF1 FADS3 MAX NCBP2 PEBP1 CFAP184 EEF1AKMT1 NMRK2 ZNF235 GTPBP2 WDTC1 SCHIP1 BRMS1L ZBTB17 TFF1 SOAT1 LGSN INSYN1 KIF6
TRIM36 KCND1 PCNX4 USP5 BTBD2 DEXI ACTG2 HECW1 FGFR1OP2 ZNF638 CCAR1 MARCHF9 CORO1B FBXO42 SELENOI DVL3 EIF2AK3 OGFRL1 PYGO2 STX8 ATP5F1D DIO2 FGFR2 RTF1 HHEX
RPGRIP1 NPEPL1 PWWP3B NSMCE2 RUSF1 RAPGEF5 ELOVL7 STC2 SEPHS1 DBR1 NCAPD2 EIF3J TNKS2 OXSM CMAS FHIP1B PKD2 ATP6V1D NAIF1 HMBS GTPBP1 AARD MYO7A HINT3 LCORL

Gene set: superficial stratum of PO1
